Organism: Homo sapiens
Source: Enrichr library GO Biological Process 2026
Set type: genes annotated to a Gene Ontology biological process
Resource: http://www.geneontology.org/

Genes (43):
- ACVR1 (activin A receptor type 1)
- ACVR2A (activin A receptor type 2A)
- ACVR2B (activin A receptor type 2B)
- ADGRV1 (adhesion G protein-coupled receptor V1)
- ALOX5 (arachidonate 5-lipoxygenase)
- ANO6 (anoctamin 6)
- ATP2B1 (ATPase plasma membrane Ca2+ transporting 1)
- ATRAID (all-trans retinoic acid induced differentiation factor)
- BMP2 (bone morphogenetic protein 2)
- BMP4 (bone morphogenetic protein 4)
- BMP6 (bone morphogenetic protein 6)
- BMP7 (bone morphogenetic protein 7)
- BMPR1A (bone morphogenetic protein receptor type 1A)
- BMPR1B (bone morphogenetic protein receptor type 1B)
- BMPR2 (bone morphogenetic protein receptor type 2)
- CCN1 (cellular communication network factor 1)
- CCN3 (cellular communication network factor 3)
- FBN2 (fibrillin 2)
- FZD9 (frizzled class receptor 9)
- GPM6B (glycoprotein M6B)
- ISG15 (ISG15 ubiquitin like modifier)
- KL (klotho)
- MEF2C (myocyte enhancer factor 2C)
- NELL1 (neural EGFL like 1)
- OSR1 (odd-skipped related transcription factor 1)
- OSR2 (odd-skipped related transciption factor 2)
- P2RX7 (purinergic receptor P2X 7)
- PKDCC (protein kinase domain containing, cytoplasmic)
- PTH (parathyroid hormone)
- PTN (pleiotrophin)
- PTPN11 (protein tyrosine phosphatase non-receptor type 11)
- RXRA (retinoid X receptor alpha)
- RXRB (retinoid X receptor beta)
- SLC20A2 (solute carrier family 20 member 2)
- SLC8A1 (solute carrier family 8 member A1)
- SOX11 (SRY-box transcription factor 11)
- TENT5A (terminal nucleotidyltransferase 5A)
- TFAP2A (transcription factor AP-2 alpha)
- TMEM119 (transmembrane protein 119)
- VDR (vitamin D receptor)
- WNT4 (Wnt family member 4)
- WNT5A (Wnt family member 5A)
- ZBTB16 (zinc finger and BTB domain containing 16)

Gene set: Positive Regulation of Ossification (GO:0045778)
